ZNF346 (zinc finger protein 346)
Homo sapiens, ChEA3 tissue library, hematopoietic

Content: genes co-expressed with the factor in samples of this tissue

Co-expressed genes (300):
RP1-130G2.1, RP11-11A5.1, MARK3P3, CHMP1B2P, RP11-435I10.3, OR13C3, CTC-339O9.2, MON1A, PCP2, RP11-360O19.5, TCTN2, MTAPP2, RP11-185J20.2, TYRL, RP11-432M8.21, OR5D13, RP1-300I2.2, FAM8A3P, ZNF540, RP4-560B9.6, YIPF4, EZH1, SAR1AP4, CORO6, TMEM114,
RP11-810P12.1, CROCCP1, SIGLEC16, FAM151B, CYCSP5, TMEM220, AC026954.6, ARHGEF19, RPL26P9, PIGO, RP4-798A17.5, SGO1, DNPEP, RP11-452K12.6, FAR1P1, RP11-113D6.3, RPL23AP36, PDZD2, ZC2HC1C, HSPD1P15, CHST9, CUL5, TMPRSS4, CROCCP4, FUT1,
MOCS3, RP11-313E19.1, RP11-662B19.1, OR8B7P, AC073410.1, OGA, AGO4, DNM3, LMBR1L, MTND6P19, C1QTNF5, GAPDHP59, CENPI, CFAP221, HDAC3, OTC, SPZ1, RPL12P50, RP11-286N22.8, EIF4A2P2, RPL7AP25, ARMH3, RAB24, ZNF969P, SGTB,
MOBP, LSM11, BCLAF3, NMNAT1, ANKFY1, NR1I3, FSD1, FREM1, RP11-18B16.1, AACS, ITSN1, ATP6V0D2, TIPE3, PTGR2, AC016712.1, NPFFR1, RP11-864J10.2, ZNF713, CA6, PBLD, VPS8, FLJ42102, CA5A, C8orf34, VWCE,
GGT6, SYT5, SNTG1, PYGM, DRAXIN, OPHN1, AC098828.3, CENPP, NLRP11, AL353662.1, EPPIN, RP1-296G17.3, TCF23, FGFR2, ZNF790, GUSBP2, ADAM29, INGX, RP11-807E13.3, CCDC28A-AS1, GIN1, MOGAT3, VWA2, SETP15, EPHX2,
AC009967.3, ZNF568, STRA6, SSTR2, SLC68A2P, FAAP20, UBE3D, OPRD1, ZNF852, CYP27C1, TMEM67, YWHAQP5, CHST6, KLK11, HNRNPA1P14, AVPI1, LRRC74BNL, RP11-416A17.1, CTD-2576D5.2, SLC60A2, MSANTD1, SLC29A4, CYCSP24, ETFBKMT, C3orf70,
TMEM144, SAG, GALNT9, TMEM80, MPV17L, RP1-34L19.1, TRDMT1, RP11-347C12.3, SOX13, UBQLN4, SH2D3A, AKR1B10, AL691477.1, PDE4C, C1QTNF6, CHDH, SUCLA2P1, FMC1, SLC52A1, DENND2A, TLCD2, AC156455.2, PCDHGB8P, SLC19A3, L1TD1,
TMTC3, ELMOD3, CYP3A43, PTPN3, RP11-178D12.2, TMPRSS7, ASB18, LEP, FLT3LG, AKAP5, RPL29P2, TAF8, KCNG4, RNF223, RP11-598O12.1, DLEU1, VIPR1, MDS2, BPIFB5P, SLC1A6, RPL26P35, CFAP74, HAMP, SCN1A, CIPC,
ZDHHC8BP, MRLN, WDR97, CTB-167G5.6, FBLIM1, CFAP251, KCNJ5, SAMD5, DLEC1, PROSER3, TSPAN10, PLPP2, CCDC148, RP11-111M22.2, HCAR1, SCAMP4, MAPT, DLGAP1, FAM131A, AC017104.4, RFFL, BNIP3P37, HSBP1L1, UGGT2, CCL15,
DACT3, ZNF556, BEND2, TMOD4, ZNF780B, CTRC, ASGR1, OPA3, GTF2IRD2, SLC28A2, HFE, HELB, TYRO3, PKD1L2, ZNF843, SULT2A1, ZNF669, RENBP, ANKRD44, COLEC12, ZNF774, ZNF385C, SLC1A2, TRIM73, ANKRD62,
HRH1, GHR, NICN1, SHISA9, OR4A2P, DAPK2, MIR9-1HG, AC074019.2, MYL10, GPX2, ADAP2, TMEM86A, KIF19, SEC14L6, FMO4, KCTD1, SPMIP5, ZNF408, AC004076.7, AS3MT, RP11-307A17.2, CX3CL1, CNKSR3, AC009963.6, SLC43A2,
OR8D1, FITM2, C4orf36, AC055733.1, CREG2, MYO15A, EIF4ENIF1, SCN3B, MCMDC2, DNAH3, BNIP3P28, CTD-2521M24.4, GRSF1, PRXL2A, RPS6P20, NUDT6, PAK3, TSLIG3C, PCDHB16, RP11-45D17.1, PRR27, PDLIM3, GPLD1, HAP1, AGMAT
